# posterior lateral mesoderm

Organism: Danio rerio
Source: FishEnrichr library Phenotype GeneRIF
Set type: genes linked to the term through PubMed papers that mention both

Genes (28):
fli1, gata1a, scube1, rac1a, hoxd4a, runx1, hand2, ctcf, gata2b, dyrk2, cdc42, etsrp, osr1, ctnnb2, tcf7l1a, smoc2, ptpn9a, lbx2, tbx16, lef1, ctnnb1, wnt8a, mpx, stat3, isl2a,
egf, tbxta, tcf7l1b
